# presumptive neural plate

Organism: Danio rerio
Source: Alliance of Genome Resources curated wild-type expression
Aspect: zebrafish anatomy

Region of the gastrula which gives rise to the neural plate.

Genes expressed here (36):
- atp6v0ca (ATPase H+ transporting V0 subunit ca): (Gastrula:90%-epiboly, RNA in situ) PMID:18356958; (Gastrula:75%-epiboly, RNA in situ) PMID:18356958; 4 more
- bzw1a (basic leucine zipper and W2 domains 1a): (Gastrula:90%-epiboly, RNA in situ) PMID:18356958; (Gastrula:Shield, RNA in situ) PMID:18356958; 4 more
- cdh2 (cadherin 2, type 1, N-cadherin (neuronal)): (Gastrula:90%-epiboly, RNA in situ) PMID:18045497; (Gastrula:Shield, RNA in situ) PMID:17826762
- chrd (chordin): (Gastrula:75%-epiboly, RNA in situ) PMID:15532058
- crabp2a (cellular retinoic acid binding protein 2, a): (Gastrula:75%-epiboly, RNA in situ) PMID:15661643
- dlx3b (distal-less homeobox 3b): (Gastrula:90%-epiboly, RNA in situ) PMID:19254375
- elavl3 (ELAV like RNA binding protein 3): (Gastrula:75%-epiboly, RNA in situ) PMID:16502420
- en2a (engrailed homeobox 2a): (Gastrula:Shield, RNA in situ) PMID:22223680
- fgf8a (fibroblast growth factor 8a): (Gastrula:90%-epiboly, RNA in situ) PMID:16631154
- foxb1a (forkhead box B1a): (Gastrula:Shield, RNA in situ) PMID:9007231; (Gastrula:Shield, RNA in situ) PMID:15703282; 1 more
- foxp1b (forkhead box P1b): (Gastrula:75%-epiboly, RNA in situ) PMID:17876603
- gbx1 (gastrulation brain homeobox 1): (Gastrula:Shield, RNA in situ) PMID:22223680
- hes3 (hes family bHLH transcription factor 3): (Gastrula:75%-epiboly, RNA in situ) PMID:15169758
- hoxb1b (homeobox B1b): (Gastrula:Shield, RNA in situ) PMID:16873584; (Gastrula:75%-epiboly, RNA in situ) PMID:16364286; 2 more
- hspa8 (heat shock protein 8): (Gastrula:75%-epiboly, RNA in situ) PMID:18356958; (Gastrula:Bud, RNA in situ) PMID:18356958; 4 more
- irx1b (iroquois homeobox 1b): (Gastrula:75%-epiboly, RNA in situ) PMID:16217788
- irx4a (iroquois homeobox 4a): (Gastrula:75%-epiboly, RNA in situ) PMID:16217788
- lratb.1 (lecithin retinol acyltransferase b, tandem duplicate 1): (Gastrula:75%-epiboly, RNA in situ) PMID:17098734
- mdkb (midkine b): (Gastrula:75%-epiboly, RNA in situ) PMID:11133157; (Gastrula:Shield, RNA in situ) PMID:11133157
- meis3 (myeloid ecotropic viral integration site 3): (Gastrula:Shield, RNA in situ)
- mtmr8 (myotubularin related protein 8): (Gastrula:50%-epiboly, RNA in situ) PMID:19325702
- nkx2.2a (NK2 homeobox 2a): (Gastrula:90%-epiboly, RNA in situ) PMID:7600991
- olig4 (oligodendrocyte transcription factor 4): (Gastrula:90%-epiboly, RNA in situ) PMID:19425111; (Gastrula:Shield, RNA in situ) PMID:19425111
- otx1 (orthodenticle homeobox 1): (Gastrula:Shield, RNA in situ) PMID:22011226
- otx2b (orthodenticle homeobox 2b): (Blastula:Dome, RNA in situ) PMID:21937870; (Gastrula:Shield, RNA in situ) PMID:16873584; 1 more
- pcdh18b (protocadherin 18b): (Gastrula:90%-epiboly, RNA in situ) PMID:18415941
- prdm14 (PR domain containing 14): (Blastula:30%-epiboly, RNA in situ) PMID:23136389
- rax (retina and anterior neural fold homeobox): (Gastrula:Shield, RNA in situ) PMID:16818451; (Gastrula:90%-epiboly, RNA in situ) PMID:16818451
- rpl7a (ribosomal protein L7a): (Gastrula:90%-epiboly, RNA in situ) PMID:18356958; (Gastrula:Bud, RNA in situ) PMID:18356958; 4 more
- sox19a (SRY-box transcription factor 19a): (Gastrula:75%-epiboly, RNA in situ) PMID:16408288; (Gastrula:Shield, RNA in situ) PMID:31842983
- sox19b (SRY-box transcription factor 19b): (Gastrula:Shield, RNA in situ) PMID:18572157; (Gastrula:Shield, RNA in situ) PMID:31842983; 2 more
- sox2 (SRY-box transcription factor 2): (Gastrula:Shield, RNA in situ) PMID:18572157; (Blastula:30%-epiboly, RNA in situ)
- sox3 (SRY-box transcription factor 3): (Blastula:Dome, RNA in situ) PMID:21937870; (Gastrula:Shield, RNA in situ) PMID:26663717; 3 more
- tbxta (T-box transcription factor Ta): (Gastrula:75%-epiboly, immunohistochemistry) PMID:15532058
- zic1 (zic family member 1 (odd-paired homolog, Drosophila)): (Gastrula:75%-epiboly, RNA in situ) PMID:9778500; (Gastrula:90%-epiboly, RNA in situ) PMID:15772132
- zic2a (zic family member 2 (odd-paired homolog, Drosophila), a): (Gastrula:75%-epiboly, RNA in situ) PMID:20142486; (Gastrula:Shield, RNA in situ) PMID:17215296

Further genes annotated to more specific terms (33):
admp, bmp2b, cyp26a1, epha7, foxb1b, fzd8b, gli1, grwd1, her5, hesx1, hnf1ba, hoxb1a, hoxd4a, il17rd, irx7, lft1, msx1a, neurog1, ogg1, olig2, pax2a, raraa, rarab, rgs18, shisa2a,
six3a, spry4, st8sia2, th, tp73, wnt8b, zgc:66433, zic3

Identifier: ZFA:0000063
Synonyms: presumptive central nervous system; prospective neuroectoderm; prospective vegetal ectoderm
Parent terms: is a presumptive structure
Child terms with annotated genes: presumptive brain (39); anterior presumptive neural plate (15); posterior presumptive neural plate (12)
